Organism: Mus musculus
Source: miEAA, miRWalk GO mature

microRNAs (5):
- mmu-miR-324-3p
- mmu-miR-223-3p
- mmu-miR-155-5p
- mmu-miR-425-5p
- mmu-miR-758-3p

microRNA set: GO0090023 positive regulation of neutrophil chemotaxis
